Organism: Homo sapiens
Source: GenCC gene-disease validity submissions

Genes (1):
- EYA4 (EYA transcriptional coactivator and phosphatase 4): limited (autosomal dominant, ClinGen) PMID:10769282 PMID:15735644; supportive (autosomal dominant, Orphanet) PMID:15735644; moderate (autosomal dominant, PanelApp Australia) PMID:10769282 PMID:30155266

Disease: dilated cardiomyopathy 1J
Identifier: MONDO:0011541
